GO term: positive regulation of mitochondrial calcium ion concentration
Species: Rattus norvegicus
Database: Gene Ontology annotations
Description: Any process that increases the concentration of calcium ions in mitochondria.
Identifier: GO:0051561
Synonyms: elevation of calcium ion concentration in mitochondria; elevation of calcium ion concentration in mitochondrion; elevation of mitochondrial calcium ion concentration; mitochondrial calcium ion concentration elevation
Parent terms: is a mitochondrial calcium ion homeostasis
Aspect: biological process
Evidence codes: IDA direct assay; IEA electronic annotation; IMP mutant phenotype; ISO sequence orthology; ISS sequence or structural similarity

Genes annotated directly (8):
- Rap1gds1 (Rap1 GTPase-GDP dissociation stimulator 1): involved in, IEA; ISO
- AABR07005775.1: involved in, IEA
- Micu2 (mitochondrial calcium uptake 2): involved in, ISS; ISO
- Mcu (mitochondrial calcium uniporter): involved in, IDA PMID:16920631; IMP PMID:22425903; IEA; ISO
- Micu1 (mitochondrial calcium uptake 1): involved in, ISS; ISO
- Grin1 (glutamate ionotropic receptor NMDA type subunit 1): involved in, IDA PMID:20813147
- Grin2a (glutamate ionotropic receptor NMDA type subunit 2A): involved in, IDA PMID:20813147
- Bnip3 (BCL2 interacting protein 3): involved in, IMP PMID:25489073

Genes annotated directly: involved in, ISO (4):
- Slc25a23 (solute carrier family 25 member 23)
- Tgm2 (transglutaminase 2)
- Atp2a1 (ATPase sarcoplasmic/endoplasmic reticulum Ca2+ transporting 1)
- Mcur1 (mitochondrial calcium uniporter regulator 1)
